Organism: Homo sapiens
Source: Enrichr library lncHUB lncRNA Co-Expression
Set type: genes whose expression correlates most with the named gene across public RNA-seq samples
Resource: https://amp.pharm.mssm.edu/lnchub/

Genes (100):
- MXD1 (MAX dimerization protein 1)
- DENND2C (DENN domain containing 2C)
- A2ML1 (alpha-2-macroglobulin like 1)
- SPRR1B (small proline rich protein 1B)
- VSIG10L (V-set and immunoglobulin domain containing 10 like)
- DSG3 (desmoglein 3)
- RNASE7 (ribonuclease A family member 7)
- SPRR1A (small proline rich protein 1A)
- SPRR3 (small proline rich protein 3)
- TMPRSS11E (transmembrane serine protease 11E)
- TCP11L2 (t-complex 11 like 2)
- TGM3 (transglutaminase 3)
- SACK1B (scaffolding CK1 anchoring protein B)
- NCCRP1 (NCCRP1, F-box associated domain containing)
- SBSN (suprabasin)
- TMPRSS11F (transmembrane serine protease 11F)
- IL1RN (interleukin 1 receptor antagonist)
- USH1G (USH1 protein network component sans)
- FHIP1A (FHF complex subunit HOOK interacting protein 1A)
- PGM2 (phosphoglucomutase 2)
- SERPINB1 (serpin family B member 1)
- PGAM4 (phosphoglycerate mutase family member 4)
- YOD1 (YOD1 deubiquitinase)
- CNFN (cornifelin)
- ENDOU (endonuclease, poly(U) specific)
- TGM1 (transglutaminase 1)
- GLTP (glycolipid transfer protein)
- SERPINB10 (serpin family B member 10)
- SPINK7 (serine peptidase inhibitor Kazal type 7)
- MAL (mal, T cell differentiation protein (MAL blood group))
- GJB2 (gap junction protein beta 2)
- RAET1L (retinoic acid early transcript 1L)
- PITX1 (paired like homeodomain 1)
- PGLYRP3 (peptidoglycan recognition protein 3)
- GJB5 (gap junction protein beta 5)
- RAB10 (RAB10, member RAS oncogene family)
- CRCT1 (cysteine rich C-terminal 1)
- KRT6C (keratin 6C)
- SERPINB5 (serpin family B member 5)
- CXCR2 (C-X-C motif chemokine receptor 2)
- TMPRSS11B (transmembrane serine protease 11B)
- RHCG (Rh family C glycoprotein)
- TMOD3 (tropomodulin 3)
- ZNF185 (zinc finger protein 185 with LIM domain)
- SULT2B1 (sulfotransferase family 2B member 1)
- CSTB (cystatin B)
- LYPD3 (LY6/PLAUR domain containing 3)
- SACK1G (scaffolding CK1 anchoring protein G)
- DSC2 (desmocollin 2)
- TMEM40 (transmembrane protein 40)
- IL36RN (interleukin 36 receptor antagonist)
- IVL (involucrin)
- TTC22 (tetratricopeptide repeat domain 22)
- SERPINB2 (serpin family B member 2)
- CYSRT1 (cysteine rich tail 1)
- KLK13 (kallikrein related peptidase 13)
- SPRR2D (small proline rich protein 2D)
- KRT6B (keratin 6B)
- KRT78 (keratin 78)
- GRPEL2 (GrpE like 2, mitochondrial)
- ALOX12 (arachidonate 12-lipoxygenase, 12S type)
- EPGN (epithelial mitogen)
- C6orf132 (chromosome 6 open reading frame 132)
- CRNN (cornulin)
- SDR9C7 (short chain dehydrogenase/reductase family 9C member 7)
- CSTA (cystatin A)
- ACER1 (alkaline ceramidase 1)
- KRT4 (keratin 4)
- CAPN14 (calpain 14)
- FAM25A (family with sequence similarity 25 member A)
- PKP3 (plakophilin 3)
- RNF222 (ring finger protein 222)
- MUC21 (mucin 21, cell surface associated)
- RAET1E (retinoic acid early transcript 1E)
- RNF225 (ring finger protein 225)
- CIMAP2 (ciliary microtubule associated protein 2)
- SPRR2E (small proline rich protein 2E)
- SPRR2B (small proline rich protein 2B)
- SPINK5 (serine peptidase inhibitor Kazal type 5)
- CERS3 (ceramide synthase 3)
- TCAF2C (TRPM8 channel associated factor 2C)
- RNF223 (ring finger protein 223)
- SPRR2A (small proline rich protein 2A)
- OVOL1 (ovo like transcriptional repressor 1)
- EMP1 (epithelial membrane protein 1)
- ZNF750 (zinc finger protein 750)
- GBP6 (guanylate binding protein family member 6)
- PRSS27 (serine protease 27)
- PPL (periplakin)
- SOWAHC (sosondowah ankyrin repeat domain family member C)
- SLURP1 (secreted LY6/PLAUR domain containing 1)
- EVPL (envoplakin)
- SCEL (sciellin)
- TMEM154 (transmembrane protein 154)
- TRIM29 (tripartite motif containing 29)
- ANKRD31 (ankyrin repeat domain 31)
- CRYBG2 (crystallin beta-gamma domain containing 2)
- IL36A (interleukin 36 alpha)
- MAB21L3 (mab-21 like 3)
- SLC10A6 (solute carrier family 10 member 6)

Set: GRPEL2-AS1
